# Walker-Warburg congenital muscular dystrophy

Organism: Homo sapiens
Source: DisGeNET, all sources
Class: Disease or Syndrome

Score 0.3 or more (15):
- FKRP (fukutin related protein)
- POMGNT1 (protein O-linked mannose N-acetylglucosaminyltransferase 1 (beta 1,2-))
- DAG1 (dystroglycan 1)
- POMT1 (protein O-mannosyltransferase 1)
- FKTN (fukutin)
- CRPPA (CDP-L-ribitol pyrophosphorylase A)
- B4GAT1 (beta-1,4-glucuronyltransferase 1)
- POMGNT2 (protein O-linked mannose N-acetylglucosaminyltransferase 2 (beta 1,4-))
- LARGE1 (LARGE xylosyl- and glucuronyltransferase 1)
- RXYLT1 (ribitol xylosyltransferase 1)
- POMT2 (protein O-mannosyltransferase 2)
- COL4A1 (collagen type IV alpha 1 chain)
- POMK (protein O-mannose kinase)
- B3GALNT2 (beta-1,3-N-acetylgalactosaminyltransferase 2)
- GMPPB (GDP-mannose pyrophosphorylase B)

Score below 0.1, mostly text-mined (6):
B3GNT2 ZC4H2 ALG1 EGF LAMA2 ANO5

UMLS: C0265221
